Organism: Caenorhabditis elegans
Source: Alliance of Genome Resources disease annotations
Evidence codes: IEA electronic annotation

Associated genes (1):
- W09C3.4 (putative DNA-directed RNA polymerase III subunit RPC6): implicated via orthology, IEA based on POLR3F (Hsa)

Disease: immunodeficiency 101
A primary immunodeficiency disease that is characterized by reactivation of varicella zoster virus (VZV) infection in adulthood after primary childhood infection with VZV and that has material basis in heterozygous mutation in the POLR3F gene on chromosome 20p11.
Identifier: DOID:0061071
Synonyms: IMD101; immunodeficiency 101 varicella zoster virus-specific
Parent terms: is a autosomal dominant disease; is a primary immunodeficiency disease
